Organism: Caenorhabditis elegans
Source: WormEnrichr library Coexpression Predicted GO Biological Process 2018
Set type: genes predicted for the term from their co-expression with genes already linked to it

Genes (40):
ani-1, bub-3, cdk-1, dsh-2, efl-1, ergo-1, eri-5, fzy-1, hcp-6, his-10, his-11, his-16, his-2, his-26, his-38, his-4, his-40, his-48, his-67, his-68, icp-1, isw-1, kle-2, lex-1, mcm-10,
mcm-4, mcm-7, mdt-8, npp-8, pcn-1, phf-10, plk-1, pole-1, rnr-1, scc-1, skp-1, sut-6, T19H12.2, unc-71, zen-4

Set: nucleosome assembly (GO:0006334)
